Pathway: Ketoprofen Action Pathway
Species: Mus musculus
Database: SMPDB, Enrichment Map gene sets
Identifier: SMP0000085
Note: members projected from human orthologs

Genes (28):
Tbxas1, Prxl2b, Ptgds, Cyp4f17, Cyp2b10, Cyp4f15, Alox12, Gpx1, Cyp4a32, Ltc4s, Cyp2j6, Alox15, Ggt1, Ptges, Alox12b, Ephx2, Ptgis, Akr1c18, Alox8, Cyp2e1, Cbr1, Cyp4f18, Cyp2u1, Lta4h, Ptgs2,
Ptgs1, Cyp2c65, Alox5
